# hsa-miR-137-5p

Organism: Homo sapiens
Source: DIANA-TarBase v9

Targets supported by HITS-CLIP (73):
- AAK1 (AP2 associated kinase 1)
- ABCA2 (ATP binding cassette subfamily A member 2)
- ADGRB3 (adhesion G protein-coupled receptor B3)
- AKAP10 (A-kinase anchoring protein 10)
- ALCAM (activated leukocyte cell adhesion molecule)
- ANK3 (ankyrin 3)
- ANKRD12 (ankyrin repeat domain 12)
- ATP2A2 (ATPase sarcoplasmic/endoplasmic reticulum Ca2+ transporting 2)
- ATP6V1A (ATPase H+ transporting V1 subunit A)
- ATRNL1 (attractin like 1)
- BTBD3 (BTB domain containing 3)
- CAMSAP2 (calmodulin regulated spectrin associated protein family member 2)
- CLPTM1 (CLPTM1 regulator of GABA type A receptor forward trafficking)
- CNDP2 (carnosine dipeptidase 2)
- DAB2IP (DAB2 interacting protein)
- DCAF4 (DDB1 and CUL4 associated factor 4)
- DCTN3 (dynactin subunit 3)
- DDOST (dolichyl-diphosphooligosaccharide--protein glycosyltransferase non-catalytic subunit)
- DEPDC5 (DEP domain containing 5, GATOR1 subcomplex subunit)
- DMWD (DM1 locus, WD repeat containing)
- DOCK5 (dedicator of cytokinesis 5)
- DROSHA (drosha ribonuclease III)
- DYRK1A (dual specificity tyrosine phosphorylation regulated kinase 1A)
- EIF2S1 (eukaryotic translation initiation factor 2 subunit alpha)
- EIF3CL (eukaryotic translation initiation factor 3 subunit C like)
- ENSG00000284057
- EVL (Enah/Vasp-like)
- FAM120A (family with sequence similarity 120 member A)
- GFPT1 (glutamine--fructose-6-phosphate transaminase 1)
- GRIN1 (glutamate ionotropic receptor NMDA type subunit 1)
- HACD2 (3-hydroxyacyl-CoA dehydratase 2)
- IQGAP1 (IQ motif containing GTPase activating protein 1)
- ITGB4 (integrin subunit beta 4)
- JOSD1 (Josephin domain containing 1)
- KMT2C (lysine methyltransferase 2C)
- LARP4 (La ribonucleoprotein 4)
- LATS1 (large tumor suppressor kinase 1)
- MACF1 (microtubule actin crosslinking factor 1)
- MAGT1 (magnesium transporter 1)
- MED17 (mediator complex subunit 17)
- MEF2C (myocyte enhancer factor 2C)
- MTMR10 (myotubularin related protein 10)
- NCAN (neurocan)
- NCOA6 (nuclear receptor coactivator 6)
- NONO (non-POU domain containing octamer binding)
- NOTCH3 (notch receptor 3)
- ORMDL1 (ORMDL sphingolipid biosynthesis regulator 1)
- PEX13 (peroxisomal biogenesis factor 13)
- PLD3 (phospholipase D family member 3)
- PPP2R1B (protein phosphatase 2 scaffold subunit Abeta)
- PPP6R2 (protein phosphatase 6 regulatory subunit 2)
- PRKAG2 (protein kinase AMP-activated non-catalytic subunit gamma 2)
- PSMD2 (proteasome 26S subunit ubiquitin receptor, non-ATPase 2)
- PTGES3 (prostaglandin E synthase 3)
- PURA (purine rich element binding protein A)
- SDC3 (syndecan 3)
- SLC12A2 (solute carrier family 12 member 2)
- SLC9A2 (solute carrier family 9 member A2)
- SORL1 (sortilin related receptor 1)
- STK3 (serine/threonine kinase 3)
- STXBP1 (syntaxin binding protein 1)
- SUSD6 (sushi domain containing 6)
- SYT11 (synaptotagmin 11)
- TMEM276-ZFTRAF1 (TMEM276-ZFTRAF1 readthrough)
- TMEM33 (transmembrane protein 33)
- UBA2 (ubiquitin like modifier activating enzyme 2)
- UBE4A (ubiquitination factor E4A)
- UBL5 (ubiquitin like 5)
- UPF2 (UPF2 regulator of nonsense mediated mRNA decay)
- USP32 (ubiquitin specific peptidase 32)
- ZDHHC17 (zDHHC palmitoyltransferase 17)
- ZFTRAF1 (zinc finger TRAF-type and ring finger containing 1)
- ZNF687 (zinc finger protein 687)
